microRNA set: positive regulation of cytokine production involved in inflammatory response (GO:1900017)
Species: Homo sapiens
Database: miEAA, GO Annotations mature

microRNAs (3):
hsa-miR-17-5p hsa-miR-21-5p hsa-miR-675-5p
